Organism: Mus musculus
Source: miEAA, GO Annotations indirect mature

microRNAs (45):
- mmu-miR-181a-5p
- mmu-miR-466l-5p
- mmu-miR-1897-5p
- mmu-miR-466d-5p
- mmu-miR-7b-5p
- mmu-miR-501-5p
- mmu-miR-337-3p
- mmu-let-7e-5p
- mmu-miR-466i-5p
- mmu-miR-338-5p
- mmu-miR-3108-5p
- mmu-miR-200a-3p
- mmu-miR-362-5p
- mmu-miR-27a-3p
- mmu-miR-181d-5p
- mmu-miR-203-3p
- mmu-let-7b-5p
- mmu-miR-687
- mmu-miR-212-5p
- mmu-miR-9-5p
- mmu-miR-378b
- mmu-miR-466k
- mmu-miR-680
- mmu-miR-129-5p
- mmu-miR-466j
- mmu-miR-434-3p
- mmu-miR-690
- mmu-miR-181c-5p
- mmu-miR-466h-5p
- mmu-miR-1a-3p
- mmu-miR-34b-5p
- mmu-miR-363-3p
- mmu-miR-706
- mmu-miR-466n-5p
- mmu-miR-181b-5p
- mmu-miR-203-5p
- mmu-miR-541-5p
- mmu-miR-692
- mmu-miR-758-3p
- mmu-miR-185-5p
- mmu-miR-15a-5p
- mmu-miR-324-3p
- mmu-miR-669m-5p
- mmu-miR-466m-5p
- mmu-miR-875-3p

microRNA set: mesenchyme development (GO:0060485)
